# SCLC22H

Organism: Homo sapiens
Source: Harmonizome dataset DepMap CRISPR Gene Dependency
Set type: cell line
Association: gene-cell line associations by sensitivity of cell line to gene knockdown
Measurement: relative cell proliferation

Small Cell Lung Cancer cell line (Cancer Dependency Map)

Genes (242):
LRRC38 INSM1 PRAMEF11 APOE C1QTNF12 SEC23B POFUT2 ZIC2 ADAMTS18 ASCL1 MUL1 NR1H4 FBXO16 YBX2 RMDN1 RALA FAM86B2 ZIC5 DIAPH1 FOXA2 ELOVL2 NKX2-1 KBTBD2 DUSP8 TSPAN5
TDRD3 AARD MYOM2 LCTL SCML2 ADGRA2 CHST3 PRAMEF20 NAT14 KRT13 TULP1 RTN2 ZFAT PLEC HOXA3 FAM204A PSAT1 CYP27A1 FBXL8 BCAT2 SPTAN1 REV1 KLF2 ANO6 ALG10
SRRD TMOD2 UBE2J2 DENND6B LRIG2 TIMP3 EIF4A2 RGS20 NKX3-1 ROPN1L LRP1 H4C7 TPBGL BMP6 IQGAP1 ATP9B E2F2 KAZALD1 RHOBTB1 BHLHE23 MYOCD SDCBP2 TNFRSF4 TRPC7 PKP1
APBA1 CCDC9B PEAK1 BAIAP2L2 NEFH TIA1 SPATA12 NIPAL4 NCDN ZSCAN18 SKAP1 PDIA2 RIPOR2 E2F1 HTN3 LRRC3 GCNT3 KLHL40 MAST4 DYNLT5 SPOCK2 PROSER2 NHLRC1 OR8B3 RGMA
ARID1A TMEM204 TMEM178B FBXO11 ZKSCAN4 SP3 PIEZO1 EFR3B MACF1 NOSIP LIME1 KRTAP24-1 FSCN1 MTFR2 HEXD SLC16A7 BID MTNR1B CCDC97 TKTL1 KRT25 DNAJB11 SORBS1 CD40 EPB41L4A
PITX1 TRIM25 VPS36 BEST2 ABHD17A PRKX FURIN FEZ1 KLHL35 CAMK2D MLF1 COX15 RGS14 C2CD4A POGZ SCT ERI2 TBC1D24 PRR15L NAA30 OR52I1 PNMA2 MAGEB16 DOT1L PRDM13
KRT15 BMPR1A LIMD1 ZSCAN16 GATM KIFBP LAMP3 SIX1 HOXB5 IGSF22 UNKL E2F3 TRPV1 ERCC8 HINT3 NARS2 COX19 C1QTNF4 PANX3 CLPB OR8D1 PAH BICD1 DMTF1 PHF2
NTPCR BCHE C1QTNF6 FLII BRWD1 BLOC1S3 CALCB SLC16A1 FTHL17 DCTPP1 RGPD4 DPEP1 AHSA1 MT1H SCG2 IRS2 CCNE2 DUOXA2 USP44 SLC39A8 OR8B4 AKTIP YME1L1 LVRN SCRT1
ZFR KDM5B PAQR7 DCAF4L2 CPVL DKK3 ZFYVE26 HLA-DMA UNC5B CHPF FRS3 CITED4 IRX3 CPOX HDAC8 ZCCHC10 NABP2 LIMK2 CEP55 MRPS9 BPIFB4 GPSM2 PTP4A2 PPIH BET1
AZIN1 ZNF660 TMEM50B KDM2B FETUB SETD2 TM4SF5 HERC3 FKBP1A NCALD NAA35 SLTM SLC25A46 HARS2 SAMD4A PLK2 LENG8

Link: https://depmap.org/portal/cell_line/ACH-001386
